# Outer layer cell, Skin

Organism: Mus musculus
Source: CellMarker 2.0
Tissue: Skin
Condition: normal

Marker genes (6):
- Pthlh (parathyroid hormone-like peptide): experiment (PMID 32109378)
- Krt79 (keratin 79): experiment (PMID 32109378)
- Barx2 (BarH-like homeobox 2): experiment (PMID 32109378)
- Apoe (apolipoprotein E): experiment (PMID 32109378)
- Cst6 (cystatin E/M): experiment (PMID 32109378)
- Krt6a (keratin 6A): experiment (PMID 32109378)

Papers: The Molecular Anatomy of Mouse Skin during Hair Growth and Rest. Cell stem cell 2020 (PMID 32109378)
